Gene list: GOBP_SECRETION_BY_TISSUE
Species: Homo sapiens
Database: MSigDB 2026.2.Hs, GO biological process
Description: secretion by tissue
Exact source: GO:0032941

Members (30):
TRAF3IP2, AQP1, HTR4, SLC4A9, TIFAB, MUC2, ALOX12B, AQP5, OPRK1, PTGER1, ANO1, CEL, CHRM3, STATH, AGR2, OXTR, WNK3, VAMP8, NEUROG1, LACRT, PRICKLE1, PPP3CA, COPA, STK39, P2RY2,
FGF10, NR1H3, SCT, CHRM1, DCANP1
